GO term: proteasome storage granule
Species: Mus musculus
Database: Gene Ontology annotations
Description: An aggregation of proteasome core protease (CP) and regulatory particle (RP) complexes that localizes in the cytoplasm as dot-like structures when cells are in a quiescent state.
Identifier: GO:0034515
Parent terms: is a intracellular membraneless organelle; part of cytoplasm
Aspect: cellular component
Evidence codes: IBA biological aspect of ancestor

Genes annotated directly (2):
- Psmd1 (proteasome (prosome, macropain) 26S subunit, non-ATPase, 1): is active in, IBA
- Psmd2 (proteasome (prosome, macropain) 26S subunit, non-ATPase, 2): is active in, IBA
